# MOCS3

Organism: Homo sapiens
Source: Harmonizome dataset Pathway Commons Protein-Protein Interactions
Set type: interacting protein
Association: protein-protein associations from low-throughput or high-throughput protein-protein interaction data
Measurement: association by data aggregation

molybdenum cofactor synthesis 3. Molybdenum cofactor (MoCo) is necessary for the function of all molybdoenzymes. The protein encoded by this gene adenylates and activates molybdopterin synthase, an enzyme required for biosynthesis of MoCo. This gene contains no introns. A pseudogene of this gene is present on chromosome 14. [provided by RefSeq, Nov 2012] (NCBI Entrez Gene Database, 27304)

Genes (32):
- SERBP1 (SERPINE1 mRNA binding protein 1)
- NUP160 (nucleoporin 160)
- RNF20 (ring finger protein 20)
- E2F1 (E2F transcription factor 1)
- UPF1 (UPF1 RNA helicase and ATPase)
- PRPF8 (pre-mRNA processing factor 8)
- ELP1 (elongator acetyltransferase complex subunit 1)
- LCN2 (lipocalin 2)
- XRN2 (5'-3' exoribonuclease 2)
- MYC (MYC proto-oncogene, bHLH transcription factor)
- CTU1 (cytosolic thiouridylase subunit 1)
- URM1 (ubiquitin related modifier 1)
- CBR1 (carbonyl reductase 1)
- NSUN2 (NOP2/Sun RNA methyltransferase 2)
- MOCS2 (molybdenum cofactor synthesis 2)
- DDX6 (DEAD-box helicase 6)
- USP15 (ubiquitin specific peptidase 15)
- ELAVL1 (ELAV like RNA binding protein 1)
- TAF1 (TATA-box binding protein associated factor 1)
- OGT (O-linked N-acetylglucosamine (GlcNAc) transferase)
- UBC (ubiquitin C)
- USP47 (ubiquitin specific peptidase 47)
- CSE1L (chromosome segregation 1 like)
- TF (transferrin)
- UBD (ubiquitin like modifier D)
- HNF4A (hepatocyte nuclear factor 4 alpha)
- EXOSC6 (exosome component 6)
- NXF1 (nuclear RNA export factor 1)
- NFS1 (NFS1 cysteine desulfurase)
- MAX (MYC associated transcriptional regulator X)
- HPX (hemopexin)
- RANGAP1 (Ran GTPase activating protein 1)

Link: http://www.ncbi.nlm.nih.gov/gene/27304
